Organism: Danio rerio
Source: Alliance of Genome Resources disease annotations
Evidence codes: IEA electronic annotation

Associated genes (16):
- jak2b (Janus kinase 2b): implicated via orthology, IEA based on JAK2 (Hsa), Jak2 (Mmu)
- bcl2l1 (BCL2 like 1): marker via orthology, IEA based on BCL2L1 (Hsa)
- mhc1zea (major histocompatibility complex class I ZEA): implicated via orthology, IEA based on HFE (Hsa)
- mhc1zda (major histocompatibility complex class I ZDA): implicated via orthology, IEA based on HFE (Hsa)
- mhc1zca (major histocompatibility complex class I ZCA): implicated via orthology, IEA based on HFE (Hsa)
- mhc1zfa (major histocompatibility complex class I ZFA): implicated via orthology, IEA based on HFE (Hsa)
- epor (erythropoietin receptor): marker via orthology, IEA based on EPOR (Hsa)
- gsr (glutathione-disulfide reductase): marker via orthology, IEA based on GSR (Hsa)
- jak2a (Janus kinase 2a): implicated via orthology, IEA based on JAK2 (Hsa), Jak2 (Mmu)
- mhc1zba (major histocompatibility complex class I ZBA): implicated via orthology, IEA based on HFE (Hsa)
- gstm.1 (glutathione S-transferase mu, tandem duplicate 1): implicated via orthology, IEA based on GSTM1 (Hsa)
- mhc1zja (major histocompatibility complex class I ZJA): implicated via orthology, IEA based on HFE (Hsa)
- gstm.2 (glutathione S-transferase mu tandem duplicate 2): implicated via orthology, IEA based on GSTM1 (Hsa)
- mhc1uma (major histocompatibility complex class I UMA): implicated via orthology, IEA based on HFE (Hsa)
- cd36 (CD36 molecule (CD36 blood group)): marker via orthology, IEA based on CD36 (Hsa)
- mhc1uba (major histocompatibility complex class I UBA): implicated via orthology, IEA based on HFE (Hsa)

Disease: polycythemia vera
A myeloproliferative neoplasm characterized by erythroid hyperplasia, myeloid leukocytosis, thrombocytosis, and splenomegaly.
Identifier: DOID:8997
Synonyms: ACQUIRED POLYCYTHEMIA VERA; chronic erythremia; erythremia; erythremias; Osler-Vaquez disease; Osler-Vaquez syndrome
Parent terms: is a primary polycythemia; is a leukemia; is a myeloproliferative neoplasm
